Phenotype: decreased mating efficiency in h- cells
Species: Schizosaccharomyces pombe
Database: PomBase single-locus phenotype annotations
Description: A biological process phenotype in which the observed mating efficiency, as determined by counting zygotes, asci, and sometimes spores, is lower than normal in cells of the h- mating type.
Identifier: FYPO:0004175
Synonyms: reduced mating efficiency in h- cells
Parent terms: is a decreased mating efficiency

Genes whose perturbation gives this phenotype (1):
- map1 (DNA-binding transcription factor, MADS-box Map1): map1delta (deletion, cell growth assay) PMID:8668157
